tRNA-2-methylthio-N(6)-dimethylallyladenosine(37) synthase activity
Bos taurus, Gene Ontology annotations

Catalysis of the reaction: N(6)-dimethylallyladenosine(37) in tRNA + [sulfur carrier]-SH + AH2 + 2 S-adenosyl-L-methionine = 2-methylsulfanyl-N(6)-dimethylallyladenosine(37) in tRNA + [sulfur carrier]-H + 5'-deoxyadenosine + L-methionine + A + S-adenosyl-L-homocysteine + 2 H+.

Identifier: GO:0035597
Synonyms: i6A methylthiotransferase activity; N6-isopentenyladenosine methylthiotransferase activity; tRNA-2-methylthio-N(6)-dimethylallyladenosine synthase activity
Parent terms: is a methylthiotransferase activity; is a catalytic activity, acting on a tRNA
Aspect: molecular function
Evidence codes: IEA electronic annotation

Genes annotated directly (1):
- CDK5RAP1 (CDK5 regulatory subunit associated protein 1): enables, IEA
